# BL2443 (RPL7)

Organism: Homo sapiens
Source: Enrichr library NURSA Human Endogenous Complexome
Set type: subunits of a protein complex or assembly
Resource: https://www.nursa.org/nursa/index.jsf

Genes (38):
- ACTB (actin beta)
- ACTC1 (actin alpha cardiac muscle 1)
- ADD1 (adducin 1)
- ADD3 (adducin 3)
- CCT4 (chaperonin containing TCP1 subunit 4)
- CUL2 (cullin 2)
- DDB1 (damage specific DNA binding protein 1)
- EEF1A2 (eukaryotic translation elongation factor 1 alpha 2)
- EEF1G (eukaryotic translation elongation factor 1 gamma)
- ELOC (elongin C)
- ENO1 (enolase 1)
- EPRS1 (glutamyl-prolyl-tRNA synthetase 1)
- GAPDH (glyceraldehyde-3-phosphate dehydrogenase)
- HNRNPD (heterogeneous nuclear ribonucleoprotein D)
- HNRNPU (heterogeneous nuclear ribonucleoprotein U)
- HSP90AB1 (heat shock protein 90 alpha family class B member 1)
- HSPA1B (heat shock protein family A (Hsp70) member 1B)
- HSPA5 (heat shock protein family A (Hsp70) member 5)
- HSPA6 (heat shock protein family A (Hsp70) member 6)
- HSPA8 (heat shock protein family A (Hsp70) member 8)
- KLHDC10 (kelch domain containing 10)
- LDHA (lactate dehydrogenase A)
- LOC284009 (uncharacterized LOC284009)
- NUP205 (nucleoporin 205)
- PCMT1 (protein-L-isoaspartate (D-aspartate) O-methyltransferase)
- PPIA (peptidylprolyl isomerase A)
- RBP7 (retinol binding protein 7)
- RP11-631M21.2
- RPS27A (ribosomal protein S27a)
- SAFB (scaffold attachment factor B)
- STXBP6 (syntaxin binding protein 6)
- TKT (transketolase)
- TRIM24 (tripartite motif containing 24)
- TUBA1B (tubulin alpha 1b)
- TUBA3E (tubulin alpha 3e)
- TUBB (tubulin beta class I)
- TUBB4A (tubulin beta 4A class IVa)
- XPO4 (exportin 4)
